# pemetrexed

Organism: Homo sapiens
Source: Harmonizome dataset CTD Gene-Chemical Interactions
Set type: chemical
Association: gene-chemical associations by manual literature curation
Measurement: association by literature curation

Genes (17):
CXCL8 ERCC1 FAS BCL2 TYMS BID CDKN1A CCND1 C3 ALK TP53 SLC46A1 TYMP RBM17 FPGS SLC19A1 GGH

Link: http://ctdbase.org/detail.go?type=chem&acc=C085586
